# hydrolase activity, acting on carbon-nitrogen (but not peptide) bonds, in linear amides (GO:0016811)

Organism: Caenorhabditis elegans
Source: WormEnrichr library GO Molecular Function 2018
Set type: genes annotated to a Gene Ontology molecular function

Genes (38):
afmd-1, afmd-2, asah-1, asah-2, C04E12.4, C04E12.5, C06A6.4, C10C5.3, C10C5.4, C10C5.5, C17B7.5, C17D12.3, C27A7.5, cec-10, F35F10.1, F59B2.3, glna-1, glna-2, glna-3, hda-1, hda-10, hda-2, hda-3, hda-4, otpl-2,
pnc-1, pnc-2, png-1, qns-1, R04B3.2, sin-3, txt-11, upb-1, W02F12.2, W04G5.4, W04G5.5, Y50D4B.4, ZK1053.7
